Organism: Mus musculus
Source: Gene Ontology annotations
Aspect: biological process
Evidence codes: IEA electronic annotation

Genes annotated directly (1):
- Mthfr (methylenetetrahydrofolate reductase): involved in, IEA

GO term: response to vitamin B2
Any process that results in a change in state or activity of a cell or an organism (in terms of movement, secretion, enzyme production, gene expression, etc.) as a result of a vitamin B2 stimulus.
Identifier: GO:0033274
Synonyms: response to riboflavin
Parent terms: is a response to vitamin; is a response to nitrogen compound; is a response to oxygen-containing compound
